cell projection membrane
Macaca mulatta, Gene Ontology annotations

The portion of the plasma membrane surrounding a plasma membrane bounded cell surface projection.

Identifier: GO:0031253
Parent terms: is a plasma membrane region; part of plasma membrane bounded cell projection
Child terms with annotated genes: lamellipodium membrane (21); uropod membrane (2); pseudopodium membrane (1); brush border membrane (32); filopodium membrane (16); microvillus membrane (16); ruffle membrane (78); neuron projection membrane (43); muscle cell projection membrane (1); ciliary membrane (80)
Aspect: cellular component
Evidence codes: IBA biological aspect of ancestor; IEA electronic annotation

Genes annotated directly (2):
- FSCN1 (fascin actin-bundling protein 1): is active in, IBA | located in, IEA
- FSCN3 (fascin actin-bundling protein 3): is active in, IBA

Genes annotated directly: located in, IEA (8):
- P2RY12 (purinergic receptor P2Y12)
- RAB35 (RAB35, member RAS oncogene family)
- POPDC1 (popeye domain cAMP effector 1)
- DMTN (dematin actin binding protein)
- MAPRE1 (microtubule associated protein RP/EB family member 1)
- ATP1B2 (ATPase Na+/K+ transporting subunit beta 2)
- CTNNB1 (catenin beta 1)
- DLG1 (discs large MAGUK scaffold protein 1)

Further genes annotated to more specific terms (266):
A0A5F8AKZ2, ABCA7, ABCG2, ACE2, ADAM17, ADCY3, ADGRE2, ADGRV1, AIF1, AIF1L, AKAP5, AKT2, ANK3, ANTXR1, APC, APC2, APPL2, ARF6, ARFGAP3, ARHGAP45, ARHGEF2, ARHGEF4, ARL13A, ARL13B, ARL6,
ATP2B4, ATP6AP2, ATP6V0A4, B4GALT1, BBIP1, BBS1, BBS2, BBS4, BBS5, BBS7, BBS9, BMX, C2CD5, CA4, CATSPER1, CATSPERE, CD36, CD44, CDHR1, CDHR2, CDHR5, CHRNA7, CIB1, CLCN2, CLTB,
CLTRN, CNGA2, CNGA4, CNTNAP2, CRYBG3, CSPG4, CUBN, CYBRD1, DAGLA, DIAPH1, DLC1, DMD, DPP4, DRD1, DRD2, DRD5, EFCAB7, EGFR, EHD1, EHD3, EPB41L5, EPHA2, EPS15, EPS8, EPS8L1,
EPS8L2, EPS8L3, ERBB2, EVC, EVC2, FAM107A, FAP, FFAR4, FGR, FZD9, GABRA1, GABRA2, GABRA3, GABRA4, GABRA5, GABRA6, GABRE, GABRG1, GABRG2, GABRG3, GAP43, GNA12, GNAT2, GPER1, GPR157,
GPR161, GPR45, GPR88, GRIA1, GRK2, GUCA1A, GUCA1C, GUCY2D, HIP1R, HUS1, HVCN1, ICAM5, IFIT5, INPP5K, IQCE, ITGA3, ITGA5, ITGAV, ITGB1, ITGB3, JCAD, KANK1, KCNA2, KCNB1, KCNC1,
KCNC2, KCNC3, KCNC4, KCNN4, KCNU1, KLHL41, LAMP5, LOC693777, LRP2, LRRC4C, MACF1, MC4R, MCHR1, MICALL1, MOSMO, MPP2, MTMR9, MTSS2, MYO10, MYO1C, MYO6, NCKAP1, NHERF1, OPN1SW, PACSIN1,
PACSIN2, PALM, PDE6A, PDE6B, PDE6C, PDE6G, PDE6H, PDE9A, PDPN, PDXP, PGM1, PIP5K1A, PKD1, PKD2, PKD2L1, PKHD1L1, PLA2G4F, PLB1, PLCG1, PLCG2, PLD2, PLEK, PLEK2, PLEKHA1, PLEKHO1,
PLXND1, PODXL, PPP1R9B, PRCD, PROM1, PROM2, PSD, PSD2, PSD3, PSD4, PTCH1, PTCHD3, PTPRH, PTPRJ, RAB25, RAB40B, RAC1, RAP2A, RASGRP2, RHO, RHOA, RIGI, RIPOR2, ROBO1, ROBO2,
ROBO3, ROM1, RPS3, SCIMP, SCNN1A, SEPTIN2, SGCE, SH3BGRL3, SH3BP1, SH3YL1, SHISA6, SHISA7, SHISA8, SHISA9, SLC11A2, SLC17A4, SLC1A2, SLC22A5, SLC26A6, SLC27A4, SLC28A1, SLC28A3, SLC34A3, SLC38A4, SLC39A6,
SLC3A1, SLC6A18, SLC6A19, SLC6A6, SLC75A1, SLC7A11, SLC7A5, SLC7A8, SLC7A9, SLC9A3, SLC9C1, SMO, SNAP29, SNTG1, SPATA13, SPRY2, SPTBN1, SRC, SSTR3, SYNE2, SYNJ2, TAS2R4, TAS2R46, TBC1D10C, TESC,
THEM4, TMEM17, TMEM231, TMEM67, TRPM6, TRPV1, TSPEAR, TTC8, TTYH1, TWF1, UMOD, USH2A, UTRN, VASP, WWC1, ZNF319
